Organism: Homo sapiens
Source: DisGeNET, all sources
Class: Disease or Syndrome

Score 0.1 to 0.3 (121):
AHCY, CACNA1A, CHAT, COL6A1, COL6A2, COL6A3, COL11A1, COL12A1, COL13A1, CTNNB1, CYB5A, DDOST, DDX3X, CYB5R3, DNMT3A, ERCC2, ERCC3, FOXG1, GBA1, GLRB, GNB1, GRID2, GRM1, GTF2E2, HMGB3,
KCNMA1, MECP2, MIPEP, MRE11, MYO9A, NEUROD2, CHMP1A, PDE6D, PMM2, PURA, PEX5, RORA, SLC2A1, SLC18A3, SLC25A1, SNAP25, SON, STIM1, VAMP1, TFAP2A, SLC35A2, GET1, RNF113A, LAGE3, OFD1,
ADGRG1, CHST3, PIGL, GNA14, ZEB2, KIAA0753, AMMECR1, HUWE1, TUBB3, SLC9A6, MTHFS, CLP1, EMC1, KDM6B, ADNP, CRB1, PIGN, AUTS2, TCTN3, PHGDH, B3GAT3, AHDC1, PGAP2, ANKRD11, GMPPB,
RRM2B, SOST, TMEM216, PIGT, MAGEL2, TRIT1, ATAD3A, KIF21A, PIGV, IARS2, TENM3, TBC1D23, MBD5, GATAD2B, PRR12, ARID1B, KIDINS220, ARHGAP31, ZSWIM6, SLC5A7, IRF2BPL, CPLANE1, ALG9, UBA5, ASXL3,
PIGO, PIGY, PGAP3, TBCK, ADAT3, SYT2, MPLKIP, LGI4, ATOH7, RNASEH1, EBF3, PIGW, UNC80, FAM149B1, NEXMIF, KIF7, AGRN, BLOC1S3, GTF2H5, ST20-MTHFS, NPHP3-ACAD11

Disease: Esotropia
UMLS: C0014877
